Organism: Mus musculus
Source: CellMarker 2.0
Tissue: Liver
Condition: Colorectal Cancer

Marker genes (5):
- Adgre1 (adhesion G protein-coupled receptor E1): experiment (PMID 35385733)
- Cd68 (CD68 antigen): experiment (PMID 35385733)
- Csf1r (colony stimulating factor 1 receptor): experiment (PMID 35385733)
- Lgals3 (lectin, galactose binding, soluble 3): experiment (PMID 35385733)
- Lyz2 (lysozyme 2): experiment (PMID 35385733)

Cell type: Macrophage, Liver, Colorectal Cancer
Cell Ontology: CL:0000235
Papers: Metabolism drives macrophage heterogeneity in the tumor microenvironment. Cell reports 2022 (PMID 35385733)
